Organism: Xenopus tropicalis
Source: Alliance of Genome Resources disease annotations
Evidence codes: IEA electronic annotation

Associated genes (1):
- lmna (lamin A/C): implicated via orthology, IEA based on LMNA (Hsa)

Disease: restrictive dermopathy 2
A restrictive dermopathy that has material basis in heterozygous mutation in the LMNA gene on chromosome 1q22.
Identifier: DOID:0070370
Synonyms: lethal restrictive dermopathy 2; RSDM2
Parent terms: is a restrictive dermopathy
